Organism: Homo sapiens
Source: ChEA3 tissue library, brain
Content: genes co-expressed with the factor in samples of this tissue

Co-expressed genes (300):
EGR3, FEM1AP2, CH507-210P18.3, PTGS2, FOSB, ARC, KIR2DS2, FAM220BP, JUNB, CCL3, ZFP36, IGKV1OR22-5, PLVAP, NPAS4, EGR1, SIRPG, FAM220CP, EGR4, NR4A1, MTCO1P8, RP11-173A8.2, CLDN17, DUX4L35, RGS1, CCL3L3,
FCGR1CP, LAPTM5, CH25H, RNF152P1, HCLS1, RP11-68D16.1, HLA-DRB1, OSM, CD74, BTG2, HLA-DRB3, AC013399.3, FOS, C1QC, APBB1IP, HLA-DRA, MMP28, C1QB, CSF1R, MMP9, SLC35G6, C3AR1, PARVG, C1QA, PIK3R5,
HLA-DPA1, CRYBA2, CCL4, APOC4-APOC2, SPI1, CAPG, STYXL2, TREML1, PGAM4, IMP3P2, C3, CYBA, ASS1P10, TNF, IL1RN, PRDX2P1, CD53, MTCYBP3, SLCO2B1, SGK1, NFU1P1, ELOBP1, FCGR3A, PSMD7P1, BNIP3P30,
TREM2, IBSP, GADD45B, TIMP1, TAS2R38, NR4A3, NR0B2, CD300A, SEC14L2, LGALS7, TMIGD3, FCGRT, CD68, JUN, ALOX5AP, NCF4, HLA-A, RPSAP62, TYROBP, SASH3, CCR1, CXCR1, PER1, SPP1, BCAN,
CD86, HLA-DMB, PLCB2, ASS1P12, DUSP1, CD14, GNG8, IL10RA, CCL4L2, AC011515.2, ABI3, MAGEA12, CYBB, HLA-DQA2, HLA-B, CCR5, PDGFB, HLA-C, ADRA2B, AIF1, LY86, CXCL8, TREM1, CTSA, ITGAM,
TSC22D4, CCL8, GRN, CD69, LBP, TIMP2, RP11-1180F24.1, SNX18P12, PPIB, CPXM1, LGALS9, IFI30, BCL2A1, GFAP, HMOX1, SPAM1, MCL1, HLA-DMA, HLA-DPB1, CCN1, ZFP57, SAGE1, BHLHE40, RP11-763B22.3, IL1B,
GGTA1P, CSPG4, ADORA3, C1QL1, RP11-578F21.9, FOSL2, GPER1, CD81, EVC2, CD2, CCRL2, HLA-E, ADCK5, RAB31, SRGN, LRRC32, DBX2, CEBPD, CTSB, IGFBP7, RAB3IL1, LTBP3, RPL12P43, HTRA1, TNFRSF14,
RPL29P19, CHI3L1, OLIG1, ARHGDIB, RAC2, ID4, GNA15, TRAV26-1, RIN3, SEC61A1, RP11-466G12.2, RHOB, HBB, MT2A, RP11-118D22.3, EMP1, CTSZ, CTSO, NAMPT, USH1C, SOX8, PCDHGB7, MTND6P18, SERPINB2, BBS1,
POMGNT1, ITGB2, HCK, APOC1, DAZAP2P1, GBP2, TMEM273, PCDHB6, CD4, RGS18, SERPINA3, NDST1, APOE, EFEMP2, IRF5, PDK4, AP003419.11, RP11-395M19.1, PCDHGC3, NAPSB, RP11-422P24.9, CCN2, ERF, GAK, RASSF4,
EIF1P2, FAM20C, S100A16, FPR1, LUM, RP11-667M19.5, MMP2, ZGPAT, MTND5P24, CSPG5, CHADL, EML3, C1QTNF1, RP11-51L5.7, SELPLG, TCIM, C1QTNF5, HNRNPKP5, TNFAIP3, SRPX, TCIRG1, CSRNP1, IDH3G, DUSP5, GAA,
GPX1, SPOCD1, RCAN1, RAB5C, RP11-241F15.9, PLXND1, HOPX, NT5E, LGALS3BP, TGFB1, CTSD, PRKCSH, ADAMTS8, TRIM47, CD3D, RRBP1, SMIM3, B2M, WBP1LP6, COPZ2, C1R, GPSM3, RAB20, IGFBP3, HLA-DRB5,
TPP1, ARHGDIA, VEGFA, ADM, VSIG8, ARHGAP4, MDFI, OR8C1P, CTSH, AC127070.1, PSMB8, MYO9B, SOX17, GUSBP10, SH3TC1, MOGS, TIMP4, BCL7B, MYLK, LCP1, RP11-60C6.5, AQP9, ITM2C, CD99, RHOC

Transcription factor: EGR2 (early growth response 2)
